Organism: Arabidopsis thaliana
Source: miEAA, miRBase Seed family mature

microRNAs (1):
ath-miR8170-5p

microRNA set: UAGCAAA
